# bronchus cartilage development

Organism: Homo sapiens
Source: miEAA, miRPathDB GO Biological process mature

microRNAs (1):
- hsa-miR-101-3p
